regulation of protein localization to nucleus
Xenopus tropicalis, Gene Ontology annotations

Any process that modulates the frequency, rate or extent of protein localization to nucleus.

Identifier: GO:1900180
Synonyms: regulation of protein localisation to nucleus; regulation of protein localization in cell nucleus; regulation of protein localization in nucleus
Parent terms: is a regulation of protein localization
Regulates: regulates protein localization to nucleus
Child terms with annotated genes: regulation of protein import into nucleus (1); positive regulation of protein localization to nucleus (2); regulation of protein localization to Cajal body (1)
Aspect: biological process
Evidence codes: IEA electronic annotation

Genes annotated directly (1):
- atp13a2 (ATPase cation transporting 13A2): acts upstream of or within, IEA

Further genes annotated to more specific terms (2):
larp7, zpr1
